# membrane depolarization

Organism: Mus musculus
Source: Gene Ontology annotations
Aspect: biological process
Evidence codes: IBA biological aspect of ancestor; IDA direct assay; IEA electronic annotation; IGI genetic interaction; IMP mutant phenotype; ISO sequence orthology; ISS sequence or structural similarity

The process in which membrane potential decreases with respect to its steady-state potential, usually from negative potential to a more positive potential. For example, the initial depolarization during the rising phase of an action potential is in the direction from the negative steady-state resting potential towards the positive membrane potential that will be the peak of the action potential.

Genes annotated directly (20):
- Asic3 (acid-sensing ion channel 3): involved in, ISS; ISO; IEA
- Atp1a2 (ATPase, Na+/K+ transporting, alpha 2 polypeptide): acts upstream of or within, IMP PMID:30819023
- Atp1a3 (ATPase, Na+/K+ transporting, alpha 3 polypeptide): acts upstream of or within, IMP PMID:30819023
- Best2 (bestrophin 2): involved in, IDA PMID:16912113
- Cacna1a (calcium channel, voltage-dependent, P/Q type, alpha 1A subunit): acts upstream of or within, IMP (occurs in Purkinje cell; occurs in cerebellum) PMID:10908603; IMP (occurs in neuron; occurs in dorsal root ganglion) PMID:11718712; IMP (occurs in pyramidal neuron; occurs in hippocampus CA3) PMID:8158221
- Cacng2 (calcium channel, voltage-dependent, gamma subunit 2): acts upstream of or within, IMP (occurs in neocortex) PMID:9065835
- Cav1 (caveolin 1, caveolae protein): acts upstream of or within, IMP (occurs in smooth muscle cell; occurs in cerebral artery) PMID:17098833
- Chrna4 (cholinergic receptor, nicotinic, alpha polypeptide 4): acts upstream of or within, IMP (occurs in GABAergic neuron; occurs in midbrain) PMID:11222635; IMP (occurs in dopaminergic neuron; occurs in midbrain) PMID:11222635; IMP (occurs in dopaminergic neuron; occurs in midbrain) PMID:11226318; IMP (occurs in dopaminergic neuron; occurs in corpus striatum) PMID:12944511; 1 more | involved in, IBA; ISO
- Chrna6 (cholinergic receptor, nicotinic, alpha polypeptide 6): acts upstream of or within, IMP (occurs in dopaminergic neuron; occurs in corpus striatum) PMID:12944511 | involved in, IBA
- Chrna9 (cholinergic receptor, nicotinic, alpha polypeptide 9): involved in, IMP PMID:18077337; IBA; ISO
- Chrnb2 (cholinergic receptor nicotinic beta 2 subunit): acts upstream of or within, IMP (occurs in GABAergic neuron; occurs in midbrain) PMID:11222635; IMP (occurs in dopaminergic neuron; occurs in midbrain) PMID:11222635 | involved in, IBA; ISO
- Cngb1 (cyclic nucleotide gated channel beta 1): involved in, IMP (occurs in olfactory epithelial cell; part of detection of chemical stimulus involved in sensory perception of smell) PMID:28053034
- Grik1 (glutamate receptor, ionotropic, kainate 1): acts upstream of or within, IMP (occurs in GABAergic neuron; occurs in amygdala) PMID:17245443
- Kmt2a (lysine (K)-specific methyltransferase 2A): involved in, IEA
- Park7 (Parkinson disease (autosomal recessive, early onset) 7): acts upstream of or within, IMP PMID:16624565
- Scn1b (sodium channel, voltage-gated, type I, beta): involved in, IEA; ISO
- Scn3b (sodium channel, voltage-gated, type III, beta): involved in, IEA; ISO
- Scn5a (sodium channel, voltage-gated, type V, alpha): involved in, IEA; ISO
- Shtn1 (shootin 1): acts upstream of or within, ISO PMID:17030985
- Slc6a4 (solute carrier family 6 (neurotransmitter transporter, serotonin), member 4): involved in, ISS; ISO; IEA

Genes annotated directly: involved in, IBA (6):
- Chrna1 (cholinergic receptor nicotinic alpha 1 subunit)
- Chrnb1 (cholinergic receptor nicotinic beta 1 subunit)
- Chrne (cholinergic receptor, nicotinic, epsilon polypeptide)
- Chrnb3 (cholinergic receptor, nicotinic, beta polypeptide 3)
- Chrnd (cholinergic receptor, nicotinic, delta polypeptide)
- Chrng (cholinergic receptor, nicotinic, gamma polypeptide)

Genes annotated directly: involved in, ISO (7):
Cnga1, Chrna7, Cnga2, Cnga3, Chrna10, Prkcz, P2rx4

Genes annotated directly: involved in, ISO; IEA (4):
- Adora2a (adenosine A2a receptor)
- Edn1 (endothelin 1)
- Jun (Jun proto-oncogene, AP-1 transcription factor subunit)
- P2rx7 (purinergic receptor P2X, ligand-gated ion channel, 7)

Genes annotated directly: involved in, IBA; ISO (4):
- Chrna2 (cholinergic receptor nicotinic alpha 2 subunit)
- Chrna3 (cholinergic receptor, nicotinic, alpha polypeptide 3)
- Chrna5 (cholinergic receptor, nicotinic, alpha polypeptide 5)
- Chrnb4 (cholinergic receptor, nicotinic, beta polypeptide 4)

Complexes and other annotated entities (8):
- Neuronal nicotinic acetylcholine receptor complex, alpha7: involved in, IDA PMID:22039094
- Neuronal nicotinic acetylcholine receptor complex, alpha7-beta2: involved in, IDA PMID:22039094
- Neuronal nicotinic acetylcholine receptor complex, alpha4-alpha5-beta2: involved in, IDA PMID:24144909
- Neuronal nicotinic acetylcholine receptor complex, 2xalpha4-3xbeta2: involved in, IDA PMID:24144909
- Neuronal nicotinic acetylcholine receptor complex, 3xalpha4-2xbeta2: involved in, IDA PMID:24144909
- Neuronal nicotinic acetylcholine receptor complex, alpha3-alpha6-beta2-beta3: involved in, ISS
- Neuronal nicotinic acetylcholine receptor complex, alpha3-alpha6-beta4: involved in, ISS
- Neuronal nicotinic acetylcholine receptor complex, alpha9-alpha10: involved in, IMP PMID:18077337

Further genes annotated to more specific terms (32):
Scn9a Cacna1g Atp5if1 Cacna1i Scn11a Cacna1c Ppif Ank3 Kcnq2 Sptbn4 Scn3a Cacnb2 Camk2d Scn1a Casp1 Ywhah Kcnh2 Cacna1h Scn8a Scn10a Col6a1 Cacna2d1 Scn4a Trpm4 Scn2b
Cacna1d Scn4b Kcnq3 Scn2a Cck Hcn4 Cdkn2a

Identifier: GO:0051899
Parent terms: is a regulation of membrane potential
Child terms with annotated genes: mitochondrial depolarization (8); membrane depolarization during action potential (27)
